Organism: Homo sapiens
Source: Probes & Drugs

Targets (5):
- BIRC2 (baculoviral IAP repeat containing 2): antagonist; biochemical pActivity 7.77
- BIRC3 (baculoviral IAP repeat containing 3): antagonist; biochemical pActivity 7.37
- BIRC7 (baculoviral IAP repeat containing 7): antagonist; biochemical pActivity 7.85
- MLX (MAX dimerization protein MLX): biochemical pActivity 7.85
- XIAP (X-linked inhibitor of apoptosis): modulator, antagonist; biochemical pActivity 7.55; cellular pActivity 7.68

Compound: GDC-0152
